Organism: Homo sapiens
Source: Orphanet rare diseases and associated genes

Associated genes (1):
- TNPO3 (transportin 3): disease-causing germline mutation(s), PMID:23543484

Disease: TNP03-related limb-girdle muscular dystrophy D2
A rare subtype of autosomal dominant limb-girdle muscular dystrophy, with a variable age of onset, characterized by progressive, proximal weakness and wasting of the shoulder and pelvic musculature (with the pelvic girdle, and especially the ileopsoas muscle, being more affected) and frequent association of calf hypertrophy, dysphagia, arachnodactyly with or without finger contractures and/or distal and axial muscle involvement. Additional features include an abnormal gait, exercise intolerance, myalgia, fatigue and respiratory insufficiency. Cardiac conduction defects are typically not observed.
Identifier: ORPHA:55595
Parent terms: is a Autosomal dominant limb-girdle muscular dystrophy
